# DLGAP1

Organism: Homo sapiens
Source: Harmonizome dataset Pathway Commons Protein-Protein Interactions
Set type: interacting protein
Association: protein-protein associations from low-throughput or high-throughput protein-protein interaction data
Measurement: association by data aggregation

discs, large (Drosophila) homolog-associated protein 1.  (NCBI Entrez Gene Database, 9229)

Genes (31):
ABL1, APC, BEGAIN, CRK, CTNNB1, DLG1, DLG2, DLG3, DLG4, DLGAP2, DLGAP3, DYNLL1, DYNLL2, FYN, GRB2, GRIN2A, GRIN2C, ITSN1, ITSN2, KCNA4, MYO5A, NCK1, PIK3R1, PLCG1, SHANK1,
SHANK2, SHANK3, SORBS2, SRC, TANC1, UBC

Link: http://www.ncbi.nlm.nih.gov/gene/9229
